microRNA set: PSMD6-AS2
Species: Homo sapiens
Database: miEAA, NPInter precursor

microRNAs (2):
- hsa-mir-148b
- hsa-mir-148a
